Structure: proventriculus primordium
Species: Drosophila melanogaster
Database: Alliance of Genome Resources curated wild-type expression
Description: A(n) primordium that develops into some embryonic proventriculus.
Identifier: FBbt:00005550
Parent terms: is a primordium
Child terms with annotated genes: keyhole structure (10); proventriculus inner layer primordium (1)

Genes expressed here (88):
- alpha-Spec (alpha Spectrin): (embryonic stage 12, RNA in situ); (embryonic stage 11, RNA in situ)
- Ance (Angiotensin converting enzyme): (embryonic stage 12, RNA in situ); (embryonic stage 11, RNA in situ)
- ara (araucan): (embryonic stage 12, RNA in situ); (embryonic stage 11, RNA in situ)
- ArgRS (Arginyl-tRNA synthetase): (embryonic stage 11, RNA in situ); (embryonic stage 12, RNA in situ)
- bab2 (bric a brac 2): (embryonic stage 12, RNA in situ); (embryonic stage 11, RNA in situ)
- bbg (big bang): (embryonic stage 11, RNA in situ); (embryonic stage 12, RNA in situ)
- boi (brother of ihog): (embryonic stage 11, RNA in situ); (embryonic stage 12, RNA in situ)
- bowl (brother of odd with entrails limited): (embryonic stage 12, RNA in situ); (embryonic stage 11, RNA in situ)
- bun (bunched): (embryonic stage 11, RNA in situ); (embryonic stage 12, RNA in situ)
- Cam (Calmodulin): (embryonic stage 9, RNA in situ); (embryonic stage 10, RNA in situ)
- caup (caupolican): (embryonic stage 11, RNA in situ); (embryonic stage 12, RNA in situ); 2 more
- CG10341 (uncharacterized protein): (embryonic stage 12, RNA in situ); (embryonic stage 11, RNA in situ)
- CG11417 (uncharacterized protein): (embryonic stage 12, RNA in situ); (embryonic stage 11, RNA in situ)
- CG12104 (uncharacterized protein): (embryonic stage 12, RNA in situ); (embryonic stage 10, RNA in situ); 2 more
- CG1273 (uncharacterized protein): (embryonic stage 11, RNA in situ); (embryonic stage 12, RNA in situ)
- CG1463 (uncharacterized protein): (embryonic stage 11, RNA in situ); (embryonic stage 12, RNA in situ)
- CG1785 (uncharacterized protein): (embryonic stage 11, RNA in situ); (embryonic stage 12, RNA in situ); 2 more
- CG32855 (uncharacterized protein): (embryonic stage 11, RNA in situ); (embryonic stage 12, RNA in situ)
- CG5819 (uncharacterized protein): (embryonic stage 11, RNA in situ); (embryonic stage 12, RNA in situ)
- CG6051 (uncharacterized protein): (embryonic stage 11, RNA in situ); (embryonic stage 12, RNA in situ)
- CG6465 (uncharacterized protein): (embryonic stage 12, RNA in situ); (embryonic stage 11, RNA in situ)
- CG7702 (uncharacterized protein): (embryonic stage 11, RNA in situ); (embryonic stage 12, RNA in situ)
- CG8036 (uncharacterized protein): (embryonic stage 11, RNA in situ); (embryonic stage 12, RNA in situ)
- CG8907 (uncharacterized protein): (embryonic stage 12, RNA in situ); (embryonic stage 11, RNA in situ)
- CG9175 (uncharacterized protein): (embryonic stage 12, RNA in situ); (embryonic stage 11, RNA in situ)
- CG9302 (uncharacterized protein): (embryonic stage 11, RNA in situ); (embryonic stage 12, RNA in situ)
- CHES-1-like (Checkpoint suppressor 1-like): (embryonic stage 10, RNA in situ); (embryonic stage 12, RNA in situ); 2 more
- CrebA (Cyclic-AMP response element binding protein A): (embryonic stage 14, immunohistochemistry) PMID:21041443; (embryonic stage 11, immunohistochemistry) PMID:21041443; 5 more
- Dcp-1 (Death caspase-1): (embryonic stage 12, RNA in situ); (embryonic stage 11, RNA in situ)
- Dred (Dctn1-related): (embryonic stage 12, RNA in situ); (embryonic stage 11, RNA in situ)
- drm (drumstick): (embryonic stage 9, RNA in situ) PMID:19679121; (embryonic stage 8, RNA in situ) PMID:19679121; 3 more
- dve (defective proventriculus): (embryonic stage 11, RNA in situ); (embryonic stage 12, RNA in situ)
- eIF3j (eukaryotic translation initiation factor 3 subunit j): (embryonic stage 12, RNA in situ); (embryonic stage 11, RNA in situ)
- emc (extra macrochaetae): (embryonic stage 11, RNA in situ); (embryonic stage 12, RNA in situ)
- feo (fascetto): (embryonic stage 12, RNA in situ); (embryonic stage 11, RNA in situ)
- fkh (fork head): (embryonic stage 11, RNA in situ); (embryonic stage 12, RNA in situ)
- fng (fringe): (embryonic stage 12, RNA in situ); (embryonic stage 11, RNA in situ)
- foxo (forkhead box, sub-group O): (embryonic stage 12, RNA in situ); (embryonic stage 11, RNA in situ)
- GATAe (GATAe): (embryonic stage 11, RNA in situ); (embryonic stage 12, RNA in situ)
- Gfat2 (Glutamine:fructose-6-phosphate aminotransferase 2): (embryonic stage 11, RNA in situ); (embryonic stage 12, RNA in situ)
- GlcAT-I (Glucuronyltransferase I): (embryonic stage 10, RNA in situ); (embryonic stage 11, RNA in situ); 2 more
- GlcAT-P (Glucuronyltransferase P): (embryonic stage 11, RNA in situ); (embryonic stage 12, RNA in situ)
- GstD1 (Glutathione S transferase D1): (embryonic stage 14, RNA in situ) PMID:10646799; (embryonic stage 15, RNA in situ) PMID:10646799
- Hr78 (Hormone-receptor-like in 78): (embryonic stage 12, RNA in situ); (embryonic stage 11, RNA in situ)
- Hsp26 (Heat shock protein 26): (embryonic stage 11, RNA in situ); (embryonic stage 12, RNA in situ)
- Kaz-m1 (Kazal-type protease inhibitor m1): (embryonic stage 11, RNA in situ); (embryonic stage 12, RNA in situ)
- larp (La related protein): (embryonic stage 11, RNA in situ); (embryonic stage 12, RNA in situ)
- Lip1 (Lipase 1): (embryonic stage 11, RNA in situ); (embryonic stage 12, RNA in situ)
- MESR3 (Misexpression suppressor of ras 3): (embryonic stage 11, RNA in situ); (embryonic stage 12, RNA in situ)
- mew (multiple edematous wings): (embryonic stage 12, RNA in situ); (embryonic stage 11, RNA in situ)
- miple2 (midkine and pleiotrophin 2): (embryonic stage 12, RNA in situ); (embryonic stage 11, RNA in situ)
- mirr (mirror): (embryonic stage 11, RNA in situ); (embryonic stage 12, RNA in situ)
- Moe (Moesin): (embryonic stage 11, RNA in situ); (embryonic stage 12, RNA in situ)
- Myc (Myc): (embryonic stage 12, RNA in situ); (embryonic stage 11, RNA in situ)
- Nle (Notchless): (embryonic stage 11, RNA in situ); (embryonic stage 12, RNA in situ)
- odd (odd skipped): (embryonic stage 12, RNA in situ); (embryonic stage 11, RNA in situ)
- Ogdh (Oxoglutarate dehydrogenase): (embryonic stage 11, RNA in situ); (embryonic stage 12, RNA in situ)
- p24-1 (p24-related-1): (embryonic stage 15, RNA in situ) PMID:21041443
- path (pathetic): (embryonic stage 12, RNA in situ); (embryonic stage 11, RNA in situ)
- Pde11 (Phosphodiesterase 11): (embryonic stage 11, RNA in situ); (embryonic stage 12, RNA in situ)
- pdm2 (POU domain protein 2): (embryonic stage 12, RNA in situ); (embryonic stage 11, RNA in situ)
- Pgant4 (Polypeptide N-Acetylgalactosaminyltransferase 4): (embryonic stage 13, RNA in situ) PMID:16251381; (embryonic stage 12, RNA in situ) PMID:16251381; 2 more
- PH4alphaPV (prolyl-4-hydroxylase-alpha PV): (embryonic stage 12, RNA in situ); (embryonic stage 11, RNA in situ)
- pit (pitchoune): (embryonic stage 12, RNA in situ); (embryonic stage 11, RNA in situ)
- Ppn (Papilin): (embryonic stage 15, RNA in situ) PMID:12666201; (embryonic stage 14, RNA in situ) PMID:12666201
- RanGAP (Ran GTPase activating protein): (embryonic stage 11, RNA in situ); (embryonic stage 12, RNA in situ)
- REG (Proteasome regulator gamma): (embryonic stage 11, RNA in situ); (embryonic stage 12, RNA in situ)
- Rel (Relish): (embryonic stage 11, RNA in situ); (embryonic stage 12, RNA in situ)
- Rint1 (RAD50 interactor 1): (embryonic stage 12, RNA in situ); (embryonic stage 11, RNA in situ)
- RnpS1 (RNA-binding protein S1): (embryonic stage 11, RNA in situ); (embryonic stage 12, RNA in situ)
- Sarm (Sterile alpha and Armadillo motif): (embryonic stage 12, RNA in situ); (embryonic stage 11, RNA in situ)
- Sec23 (Secretory 23): (embryonic stage 12, RNA in situ); (embryonic stage 11, RNA in situ)
- Sec61beta (Sec61 beta subunit): (embryonic stage 15, RNA in situ) PMID:21041443
- shg (shotgun): (embryonic stage 12, RNA in situ); (embryonic stage 11, RNA in situ)
- sob (sister of odd and bowl): (embryonic stage 12, RNA in situ); (embryonic stage 11, RNA in situ)
- Spase25 (Spase 25-subunit): (embryonic stage 15, RNA in situ) PMID:21041443
- SrpRalpha (Signal recognition particle receptor alpha): (embryonic stage 15, RNA in situ) PMID:21041443
- Su(H) (Suppressor of Hairless): (embryonic stage 12, RNA in situ); (embryonic stage 11, RNA in situ)
- su(Hw) (suppressor of Hairy wing): (embryonic stage 12, RNA in situ); (embryonic stage 11, RNA in situ)
- Taf10 (TBP-associated factor 10): (embryonic stage 12, immunohistochemistry) PMID:10669741; (embryonic stage 10, immunohistochemistry) PMID:10669741; 3 more
- Tet (Ten-Eleven Translocation (TET) family protein): (embryonic stage 11, RNA in situ); (embryonic stage 12, RNA in situ)
- Tre1 (Trapped in endoderm 1): (embryonic stage 11, RNA in situ); (embryonic stage 12, RNA in situ)
- Tsf2 (Transferrin 2): (embryonic stage 12, RNA in situ); (embryonic stage 11, RNA in situ)
- Tsp96F (Tetraspanin 96F): (embryonic stage 12, RNA in situ); (embryonic stage 11, RNA in situ)
- twr (twisted bristles roughened eye): (embryonic stage 12, RNA in situ); (embryonic stage 11, RNA in situ)
- wg (wingless): (embryonic stage 12, RNA in situ); (embryonic stage 11, RNA in situ)
- ZAP3 (ZAP3): (embryonic stage 12, RNA in situ); (embryonic stage 11, RNA in situ)
- zetaCOP (Coat Protein (coatomer) zeta): (embryonic stage 15, RNA in situ) PMID:21041443

Further genes annotated to more specific terms (7):
arm, by, crb, N, shot, Tehao, Tollo
